GABPA (GA binding protein transcription factor subunit alpha)
Homo sapiens, ChEA3 tissue library, upper GI

Content: genes co-expressed with the factor in samples of this tissue

Co-expressed genes (300):
H2BC27P, NMD3P1, SNRPCP8, RP11-317G22.2, TLE1P1, RP11-200A13.2, DUTP8, CTD-3035D6.1, MRPS17P1, RP11-463O9.1, AP000721.4, RPL35AP35, PSMA2P3, EIF2S3B, BAAT, STEAP1B, INHBE, TAS2R18P, SPDYE12, RPL22P22, RPL36AP51, TRPC3, HSPB1P1, BRCA2, PCDHB18P,
RPL7P20, RP11-490K7.4, SMTNL2, SSX5, FKBPL, ZNF736P9Y, RP11-404P21.8, PEX1, LZTS1, CDH12P1, CDH12P3, RP11-974F13, RP11-974F13.1, RP11-1070B7.1, RPSAP21, RPS5P2, E2F7, CTD-2503O16.1, AC007875.2, LSM12P1, RP11-548N1.1, CDH12P4, DUSP16, BACH1, SHISA7,
RP11-214N15.5, RP11-80I15.1, XCR1, ATP8B5P, OR2A42, RP11-242C24.2, PAG1, CARINH, RARS2, MAK, HTRA3, RP11-90D4.4, ANKRD17, MOG, SEPSECS, RP11-1134I14.2, RP11-255H23.2, YIPF5, THUMPD2, RPL29P30, DDX52, FREM1, APOL3, INPP5B, RPL23AP46,
CISH, RP11-624D20.1, TNFRSF25, ATRNL1, ZNF90P1, TP53BP2, HYAL4, TCF19, NCAPG, SPATA31G1, ZNF616, RPL21P10, LRRC37A7P, NAB1, SPMIP4, PLCH1, RPL32P34, EMC9, EFHD1, CASC3, ST6GALNAC3, FAM238B, TMTC2, AC097523.1, AC012671.2,
CFAP144P1, PGAP3, RPS20P24, RP11-404O13.4, C19orf25, RPS10P20, PPIAL4A, SLCO5A1, SLC15A2, ZSCAN18, GPD2, POTEB3, FAM76B, RP11-420H19.3, MAP7D3, API5, FAM153A, CCDC200, RP3-347M6.1, ZNF140, RP11-241F15.10, RP13-585F24.1, SP1, UBL7, SLC12A4,
RP11-306I1.1, CDH8, LIG1, RP3-455J7.3, METTL6, RP11-454H13.1, MEIS1, BTG3P1, SDC2, OR2A1, DCLK2, CACNA2D3, SP110, CEP57, PARM1, AP000275.65, ZNF367, OXR1, NPM1P17, ARRDC3, RP11-624J6.2, UNC5C, PTPRK, ARL13B, RPL18AP3,
GOLPH3L, PDGFRA, COX6A1P2, GMNN, CDK6, SMIM35, FCRL1, DBF4, HERPUD2, CBLL1, RP11-349N19.2, C3orf38, CRYBB3, DCHS2, PCDH8, RAB33B, ZNF695, EIF2D, RP11-365H23.1, RPS27L, ECPAS, RAB32, THAP1, METTL4, RAB6A,
ZBED8, FAM120B, ZBTB25, MRPS9, RACGAP1, VPS54, LGALSL, TP53I13, TAB3, GOLGA8R, GOLGA8B, ZNF595, HECTD2, PRDX4, MISO1, WNT5B, VWA8, RPS4XP23, CLEC4M, MYO19, ABCD1, IFFO1, NANOGNB, SPTSSA, DCBLD2,
MCM10, RPL23AP23, HRH4, LOXL1, DPY19L2P2, RP11-231P20.6, LRRC37A9P, PASK, PTCD3, INSL6, TNNT3, RBBP4, GLUD1P2, RP11-687F6.4, ZNF625-ZNF20, RPS27AP2, TET1, CTD-3193K9.1, PREP, LHFPL2, ATP6AP1, GOLGA8Q, TBC1D9, VPS4A, CD55,
ARID3B, CENPC, CHKB-CPT1B, P2RX4, MTND1P9, RP11-33O4.2, PRSS54, C11orf98, PHTF2, RP3-486D24.1, RASA2, TMEM161A, AC024560.3, AC010677.5, ZNF526, HELLS, CENPS, RP11-278J20.2, E2F5, PCDHGB9P, POTEH, KLHL15, WSB1, RP11-405L18.4, ARHGAP30,
TECPR2, TAF1, AL136097.1, LRRC10, CDK2AP1, MET, AFAP1L2, RP11-570G20.1, PCDHB13, POLR2J2, ATF2, ADGRD1, MYCT1, CDH23, MSANTD2, H1-10, AP000866.1, PFN1P8, MTMR1, PTENP1, POLR3G, RPL21P8, BRI3BPP1, CDKAL1, RPL21P43,
PPFIBP1, SRSF10, GRM4, ILDR1, SLC7A3, ZNF112, KIAA0319L, CPAP, RELT, ZNF443, ZNF385B, IGHVII-44-3, GAS2L3, TIGD6, CCDC9, ANGPTL1, C16orf86, DYNC2I2, PLD6, SEC14L2, MSS51, NUP58, THRAP3, POLD3, TCF24
